Relations of Homo sapiens TLN2 in curated interaction databases, through Pathway Commons

TLN2 interacts with ABL1 (IntAct) [PMID 19234221]; ACTA1 (DIP) [PMID 10581178]; ADGRG2 (HPRD) [PMID 15174051]; ADRA1B (HPRD) [PMID 15174051]; AGA (HPRD) [PMID 15174051]; AHSG (HPRD) [PMID 15174051]; ALB (IntAct/BioGRID/HPRD) [PMID 15174051]; AMPD3 (HPRD) [PMID 15174051]; AP1M1 (HPRD) [PMID 15174051]; AP4E1 (HPRD) [PMID 15174051]; APOA1 (HPRD) [PMID 15174051]; APOA2 (HPRD) [PMID 15174051]; APOA4 (HPRD) [PMID 15174051]; APOC1 (HPRD) [PMID 15174051]; APOC2 (HPRD) [PMID 15174051]; APOC3 (HPRD) [PMID 15174051]; APOE (HPRD) [PMID 15174051]; ATM (HPRD) [PMID 15174051]; BBC3 (HPRD) [PMID 15174051]; BIRC3 (BioGRID) [PMID 30948266]; CABLES1 (HPRD) [PMID 15174051]; CAMTA1 (HPRD) [PMID 15174051]; CCL3L1 (BioGRID) [PMID 33961781]; CCL3L3 (BioGRID) [PMID 33961781]; CCND2 (BioGRID) [PMID 27371349].
TLN2 interacts with CDC45 (HPRD) [PMID 15174051]; CDC5L (IntAct/BioGRID) [PMID 20467437]; CDCP1 (HPRD) [PMID 15174051]; CEP44 (HPRD) [PMID 15174051]; CFB (HPRD) [PMID 15174051]; CFD (HPRD) [PMID 15174051]; CFH (HPRD) [PMID 15174051]; CHKB (HPRD) [PMID 15174051]; CHMP4B (IntAct/BioGRID) [PMID 26496610]; CLCA2 (HPRD) [PMID 15174051]; CLK1 (BioGRID) [PMID 26167880]; CNOT1 (HPRD) [PMID 15174051]; CRB1 (HPRD) [PMID 15174051]; CROT (HPRD) [PMID 15174051]; CST3 (HPRD) [PMID 15174051]; CTSL (HPRD) [PMID 15174051]; DCD (HPRD) [PMID 15174051]; DCUN1D5 (BioGRID) [PMID 26344197]; DDI2 (BioGRID) [PMID 26344197]; DDX39A (BioGRID) [PMID 32393512]; DERL1 (HPRD) [PMID 15174051]; DGCR8 (IntAct/BioGRID) [PMID 26496610]; DGKG (HPRD) [PMID 15174051]; DIAPH1 (BioGRID) [PMID 26344197]; DICER1 (HPRD) [PMID 15174051].
TLN2 interacts with DMD (HPRD) [PMID 15174051]; EXOC8 (BioGRID) [PMID 22939629]; F2 (HPRD) [PMID 15174051]; F7 (HPRD) [PMID 15174051]; FGA (HPRD) [PMID 15174051]; FN1 (HPRD) [PMID 15174051]; FOS (IntAct) [PMID 20195357]; GABBR1 (HPRD) [PMID 15174051]; GARIN5B (HPRD) [PMID 15174051]; GCN1 (HPRD) [PMID 15174051]; GFAP (HPRD) [PMID 15174051]; GJC2 (HPRD) [PMID 15174051]; GRAP2 (HPRD) [PMID 15174051]; GSN (HPRD) [PMID 15174051]; HAT1 (BioGRID) [PMID 26344197]; HIF1AN (IntAct/BioGRID) [PMID 26972000]; HNRNPD (IntAct/BioGRID) [PMID 26496610]; HP (HPRD) [PMID 15174051]; HPX (HPRD) [PMID 15174051]; HSPA13 (IntAct) [PMID 35914814]; IGDCC4 (HPRD) [PMID 15174051]; IGHG1 (HPRD) [PMID 15174051]; IGKC (HPRD) [PMID 15174051]; ITGA2 (HPRD) [PMID 15174051]; ITGB2 (IntAct) [PMID 19234221].
TLN2 interacts with ITGB5 (IntAct/HPRD) [PMID 15174051, 25448675]; ITIH1 (HPRD) [PMID 15174051]; JARID2 (HPRD) [PMID 15174051]; KANK4 (IntAct/BioGRID) [PMID 28514442, 33961781]; KBTBD4 (BioGRID) [PMID 33417871]; KCNMA1 (HPRD) [PMID 15174051]; KLK3 (HPRD) [PMID 15174051]; KRT1 (HPRD) [PMID 15174051]; KRT10 (HPRD) [PMID 15174051]; KRT13 (HPRD) [PMID 15174051]; KRT14 (HPRD) [PMID 15174051]; KRT16 (HPRD) [PMID 15174051]; KRT5 (HPRD) [PMID 15174051]; KRT6A (HPRD) [PMID 15174051]; KRT6B (HPRD) [PMID 15174051]; KRT9 (HPRD) [PMID 15174051]; LAT (HPRD) [PMID 15174051]; LDB3 (HPRD) [PMID 15174051]; MAPT (IntAct) [PMID 26269332, 35063084]; MIA2 (HPRD) [PMID 15174051]; MYL4 (HPRD) [PMID 15174051]; NCOA3 (HPRD) [PMID 15174051]; NLRC4 (HPRD) [PMID 15174051]; NPHS1 (HPRD) [PMID 15174051]; NUP93 (BioGRID) [PMID 22939629].
TLN2 interacts with OBSL1 (HPRD) [PMID 15174051]; OR2T6 (HPRD) [PMID 15174051]; OR3A2 (HPRD) [PMID 15174051]; OR8D2 (HPRD) [PMID 15174051]; PALB2 (HPRD) [PMID 15174051]; PCDH1 (HPRD) [PMID 15174051]; PCED1B (HPRD) [PMID 15174051]; PDE4B (HPRD) [PMID 15174051]; PDZRN4 (HPRD) [PMID 15174051]; PEG3 (HPRD) [PMID 15174051]; PF4V1 (HPRD) [PMID 15174051]; PIP5K1C (BioGRID/HPRD) [PMID 12422219]; PLA2G4F (HPRD) [PMID 15174051]; PLAG1 (HPRD) [PMID 15174051]; POU6F2 (HPRD) [PMID 15174051]; PPBP (HPRD) [PMID 15174051]; PRG4 (HPRD) [PMID 15174051]; PRKN (BioGRID) [PMID 35256949]; PRNP (IntAct/BioGRID) [PMID 29791485]; PRSS3 (HPRD) [PMID 15174051]; QTRT2 (HPRD) [PMID 15174051]; RAC2 (BioGRID) [PMID 31871319]; RANBP2 (HPRD) [PMID 15174051]; RANBP3 (HPRD) [PMID 15174051]; RESF1 (HPRD) [PMID 15174051].
TLN2 interacts with RGCC (IntAct/BioGRID) [PMID 26186194, 28514442, 33961781]; RIN3 (IntAct/BioGRID) [PMID 31413325, 32552912]; RLF (HPRD) [PMID 15174051]; RYR2 (HPRD) [PMID 15174051]; SACS (HPRD) [PMID 15174051]; SCAF1 (HPRD) [PMID 15174051]; SCN5A (HPRD) [PMID 15174051]; SEC61B (HPRD) [PMID 15174051]; SEM1 (BioGRID) [PMID 24515614]; SEMA6C (HPRD) [PMID 15174051]; SERPING1 (HPRD) [PMID 15174051]; SETX (HPRD) [PMID 15174051]; SGO2 (HPRD) [PMID 15174051]; SGTB (IntAct/BioGRID) [PMID 26496610]; SH3BP5 (HPRD) [PMID 15174051]; SKP1 (IntAct/BioGRID) [PMID 26496610]; SLA2 (HPRD) [PMID 15174051]; SLC1A5 (HPRD) [PMID 15174051]; SLC25A13 (HPRD) [PMID 15174051]; SLC9A8 (HPRD) [PMID 15174051]; SNCA (BioGRID) [PMID 36634849]; SNF8 (BioGRID) [PMID 26344197]; SORBS3 (HPRD) [PMID 15174051]; SOSTDC1 (BioGRID) [PMID 32801337]; SPAST (HPRD) [PMID 15174051].
TLN2 interacts with SPATA31A7 (HPRD) [PMID 15174051]; ST13 (HPRD) [PMID 15174051]; SYNCRIP (IntAct/BioGRID) [PMID 26496610]; THRAP3 (HPRD) [PMID 15174051]; TIAM1 (HPRD) [PMID 15174051]; TMEM115 (HPRD) [PMID 15174051]; TOP3B (BioGRID) [PMID 35748872]; TRAPPC11 (HPRD) [PMID 15174051]; TRIM67 (BioGRID) [PMID 36215168]; TRMT6 (BioGRID) [PMID 26344197]; TRMT61A (BioGRID) [PMID 26344197]; TSC22D1 (HPRD) [PMID 15174051]; TTC4 (BioGRID) [PMID 26344197]; TTN (HPRD) [PMID 15174051]; TTPAL (HPRD) [PMID 15174051]; TTR (HPRD) [PMID 15174051]; TWF2 (BioGRID) [PMID 22939629]; UBL7 (BioGRID) [PMID 26344197]; VIRMA (BioGRID) [PMID 29507755]; ZC3H18 (BioGRID) [PMID 29298432]; ZNF232 (HPRD) [PMID 15174051]; ZNF292 (HPRD) [PMID 15174051]; ZRANB1 (BioGRID) [PMID 35944360]; ZYX (BioGRID) [PMID 34079125].